Gene set: hsa-miR-3683
Species: Homo sapiens
Database: Harmonizome dataset TargetScan Predicted Conserved microRNA Targets
Link: http://www.targetscan.org/cgi-bin/targetscan/vert_70/targetscan.cgi?mirg=hsa-miR-3683
Set type: microRNA
Association: target gene-microRNA associations predicted using conserved miRNA seed sequences
Measurement: association by computational motif search

Genes (12):
ST13, DYNLL2, HOXA1, CPNE4, NAA30, FGF9, ARK2C, CAMK2B, GDAP1, RORA, ZC3H7B, POU2F1
